GO term: pi-body
Species: Sus scrofa
Database: Gene Ontology annotations
Description: A P granule that contains the PIWIL2-TDRD1 module, a set of proteins that act in the primary piRNA pathway. The pi-body corresponds to the cementing material between mitochondria found in gonocytes.
Identifier: GO:0071546
Synonyms: intermitochondrial cement
Parent terms: is a P granule
Aspect: cellular component
Evidence codes: IBA biological aspect of ancestor; IEA electronic annotation; ISS sequence or structural similarity

Genes annotated directly (2):
- ASZ1 (ankyrin repeat, SAM and basic leucine zipper domain containing 1): is active in, IBA | located in, IEA
- DDX4 (DEAD-box helicase 4): located in, ISS

Genes annotated directly: located in, IEA (4):
- TDRD5 (tudor domain containing 5)
- PIWIL2 (piwi like RNA-mediated gene silencing 2)
- TDRKH (tudor and KH domain containing)
- TDRD1 (tudor domain containing 1)
